# resistance to chemicals: decreased (1,4-dithiothreitol)

Organism: Saccharomyces cerevisiae S288C
Source: Saccharomyces Genome Database phenotype annotations

Genes whose perturbation gives this phenotype (185):
- ACK1 (Ack1p): null, systematic mutation set PMID:22511765
- ADA2: null, homozygous diploid, systematic mutation set PMID:15509654
- AIM26: null, systematic mutation set PMID:22511765
- AIM44: null, systematic mutation set PMID:22511765
- AKR1: null, homozygous diploid, systematic mutation set PMID:15509654
- ALF1: null, systematic mutation set PMID:22511765
- APQ12: null, systematic mutation set PMID:22511765
- APT1: null, systematic mutation set PMID:22511765
- ASC1: null, systematic mutation set PMID:22511765
- ATG7: null, homozygous diploid, systematic mutation set PMID:15509654
- BCK1: null, homozygous diploid, systematic mutation set PMID:15509654
- BEM2: null, systematic mutation set PMID:22511765
- BRE1: null, homozygous diploid, systematic mutation set PMID:15509654
- BRO1: null, systematic mutation set PMID:22511765
- BUR2: null, homozygous diploid, systematic mutation set PMID:15509654; null, systematic mutation set PMID:22511765
- CBP2: null, homozygous diploid, systematic mutation set PMID:15509654
- CCH1: null, systematic mutation set PMID:22511765
- CHC1: null, systematic mutation set PMID:22511765
- CLA4: null, systematic mutation set PMID:22511765
- CLC1: null, systematic mutation set PMID:22511765
- CNB1: null, systematic mutation set PMID:22511765
- CNM67: null, homozygous diploid, systematic mutation set PMID:15509654
- COQ3: null, systematic mutation set PMID:22511765
- CYC8: null, classical genetics PMID:35123133
- DFP2: null, systematic mutation set PMID:22511765
- DID2: null, homozygous diploid, systematic mutation set PMID:15509654
- DID4: null, homozygous diploid, systematic mutation set PMID:15509654
- DOA1: null, homozygous diploid, systematic mutation set PMID:15509654
- ECM1: null, systematic mutation set PMID:22511765
- ECM7: null, systematic mutation set PMID:22511765
- EFM4: null, systematic mutation set PMID:22511765
- EGD1: null, homozygous diploid, systematic mutation set PMID:15509654
- EPS1: null, systematic mutation set PMID:22511765
- ERG4: null, systematic mutation set PMID:22511765
- ERO1: misexpression, classical genetics PMID:16292667
- FAB1: null, homozygous diploid, systematic mutation set PMID:15509654; null, systematic mutation set PMID:22511765
- FCY2: null, homozygous diploid, systematic mutation set PMID:15509654
- FES1: null, systematic mutation set PMID:22511765
- FIS1: null, systematic mutation set PMID:22511765
- FMP30: null, systematic mutation set PMID:22511765
- FRE8 (putative ferric-chelate reductase): null, systematic mutation set PMID:22511765
- FYV10: null, homozygous diploid, systematic mutation set PMID:15509654
- FYV8: null, systematic mutation set PMID:22511765
- GCN5 (histone acetyltransferase GCN5): null, homozygous diploid, systematic mutation set PMID:15509654
- GLO3: null, homozygous diploid, systematic mutation set PMID:15509654
- GOS1: null, systematic mutation set PMID:22511765
- GPB2: null, systematic mutation set PMID:22511765
- GPP1: null, systematic mutation set PMID:22511765
- GVP36: null, systematic mutation set PMID:22511765
- HAC1: null, classical genetics PMID:20444096; reduction of function, classical genetics PMID:38687789
- HFI1: null, homozygous diploid, systematic mutation set PMID:15509654
- HOG1: null, systematic mutation set PMID:22511765
- IES2: null, homozygous diploid, systematic mutation set PMID:15509654
- IRA2: null, homozygous diploid, systematic mutation set PMID:15509654; null, systematic mutation set PMID:22511765
- IRC15: null, homozygous diploid, systematic mutation set PMID:15509654
- IRE1: null, classical genetics PMID:20444096; null, classical genetics PMID:28559428; reduction of function, classical genetics PMID:28559428
- ISC1: null, systematic mutation set PMID:22511765
- JIP3: null, systematic mutation set PMID:22511765
- KCS1 (inositol polyphosphate kinase KCS1): null, homozygous diploid, systematic mutation set PMID:15509654
- KEX2: null, systematic mutation set PMID:22511765
- LTE1: null, homozygous diploid, systematic mutation set PMID:15509654
- MAK16: reduction of function, classical genetics, significant decrease in growth, indicating increased sensitivity to redox stress PMID:41231949
- MDR1: null, systematic mutation set PMID:22511765
- MHP1: null, homozygous diploid, systematic mutation set PMID:15509654
- MID1 (Mid1p): null, systematic mutation set PMID:22511765
- MID2: null, systematic mutation set PMID:22511765
- MIT1: null, homozygous diploid, systematic mutation set PMID:15509654
- MNN10: null, systematic mutation set PMID:22511765
- MNN11: null, homozygous diploid, systematic mutation set PMID:15509654; null, systematic mutation set PMID:22511765
- MNT4: null, systematic mutation set PMID:22511765
- MRP17: null, homozygous diploid, systematic mutation set PMID:15509654
- MRPL22: null, homozygous diploid, systematic mutation set PMID:15509654
- MRPL35: null, systematic mutation set PMID:22511765
- MRPL8: null, homozygous diploid, systematic mutation set PMID:15509654
- MRPS35: null, systematic mutation set PMID:22511765
- NAS2: null, systematic mutation set PMID:22511765
- NHA1: null, systematic mutation set PMID:22511765
- NOT3: null, systematic mutation set PMID:22511765
- NPR1: null, homozygous diploid, systematic mutation set PMID:15509654
- NPR2: null, homozygous diploid, systematic mutation set PMID:15509654; null, systematic mutation set PMID:22511765
- NPR3: null, homozygous diploid, systematic mutation set PMID:15509654; null, systematic mutation set PMID:22511765
- OPI8: null, homozygous diploid, systematic mutation set PMID:15509654
- OPI9 (Dubious open reading frame; unlikely to encode a functional protein, based on available experimental and comparative sequence data; partially overlaps the verified ORF VRP1/YLR337C): null, systematic mutation set PMID:22511765
- PAF1 (Paf1p): null, homozygous diploid, systematic mutation set PMID:15509654
- PBS2: null, systematic mutation set PMID:22511765
- PCL7: null, systematic mutation set PMID:22511765
- PDE2: null, systematic mutation set PMID:22511765
- PDI1 (protein disulfide isomerase PDI1): reduction of function, classical genetics PMID:21700223
- PDR18: null, systematic mutation set PMID:22511765
- PEF1: null, systematic mutation set PMID:22511765
- PEP12: null, homozygous diploid, systematic mutation set PMID:15509654
- PEP3: null, homozygous diploid, systematic mutation set PMID:15509654
- PEP7: null, homozygous diploid, systematic mutation set PMID:15509654; null, systematic mutation set PMID:22511765
- PET122: null, homozygous diploid, systematic mutation set PMID:15509654
- PET309: null, homozygous diploid, systematic mutation set PMID:15509654
- PET494: null, homozygous diploid, systematic mutation set PMID:15509654
- PKP1: null, systematic mutation set PMID:22511765
- PKR1: null, homozygous diploid, systematic mutation set PMID:15509654
- PMP3: null, systematic mutation set PMID:22511765
- PMR1: null, homozygous diploid, systematic mutation set PMID:15509654
- PPM2: null, systematic mutation set PMID:22511765
- PRM7: null, homozygous diploid, systematic mutation set PMID:15509654
- PRO1: null, homozygous diploid, systematic mutation set PMID:15509654
- PRS3: null, homozygous diploid, systematic mutation set PMID:15509654
- PSK1: null, systematic mutation set PMID:22511765
- PTK2: null, systematic mutation set PMID:22511765
- PUN1: null, systematic mutation set PMID:22511765
- RCI37 (Rci37p): null, systematic mutation set PMID:22511765
- RCY1: null, systematic mutation set PMID:22511765
- RDN25-1 (25S ribosomal RNA): reduction of function, classical genetics, YPD, ΔES27Lb rRNA expressed in a background deleted for other copies of 25S rRNA PMID:31960048
- RDN25-2: reduction of function, classical genetics, YPD, ΔES27Lb rRNA expressed in a background deleted for other copies of 25S rRNA PMID:31960048
- RGD1 (GTPase-activating protein RGD1): null, systematic mutation set PMID:22511765
- RGL1: null, systematic mutation set PMID:22511765
- RLM1: null, systematic mutation set PMID:22511765
- RSC2: null, homozygous diploid, systematic mutation set PMID:15509654
- RSM24: null, homozygous diploid, systematic mutation set PMID:15509654
- RTF1 (RNA polymerase-associated protein): null, homozygous diploid, systematic mutation set PMID:15509654
- RVS167: null, systematic mutation set PMID:22511765
- SAC1: null, homozygous diploid, systematic mutation set PMID:15509654
- SCS7: null, systematic mutation set PMID:22511765
- SDS3: null, systematic mutation set PMID:22511765
- SEC28: null, systematic mutation set PMID:22511765
- SHR5: null, systematic mutation set PMID:22511765
- SIN3: null, homozygous diploid, systematic mutation set PMID:15509654
- SLA1: null, systematic mutation set PMID:22511765
- SLG1: null, systematic mutation set PMID:22511765
- SLT2: null, homozygous diploid, systematic mutation set PMID:15509654; null, systematic mutation set PMID:22511765
- SLX8: null, homozygous diploid, systematic mutation set PMID:15509654
- SNF7: null, homozygous diploid, systematic mutation set PMID:15509654
- SNF8: null, homozygous diploid, systematic mutation set PMID:15509654
- SNR58: null, classical genetics, measured during exponential growth PMID:18256246
- SPC72: null, homozygous diploid, systematic mutation set PMID:15509654
- SPO22: null, systematic mutation set PMID:22511765
- SPT20: null, systematic mutation set PMID:22511765
- SPT7: null, systematic mutation set PMID:22511765
- SRN2: null, homozygous diploid, systematic mutation set PMID:15509654
- SSA1: null, systematic mutation set PMID:22511765
- STE20: null, systematic mutation set PMID:22511765
- STP22: null, homozygous diploid, systematic mutation set PMID:15509654
- SWA2: null, systematic mutation set PMID:22511765
- SWI3: null, systematic mutation set PMID:22511765
- TPO1: null, systematic mutation set PMID:22511765
- TPS2 (trehalose-phosphatase TPS2): null, systematic mutation set PMID:22511765
- TUP1: null, classical genetics PMID:35123133
- TUS1: null, systematic mutation set PMID:22511765
- UBC1: unspecified, classical genetics PMID:21996927
- UBP3: null, systematic mutation set PMID:22511765
- UBP6: null, homozygous diploid, systematic mutation set PMID:15509654
- URE2: null, homozygous diploid, systematic mutation set PMID:15509654
- VAN1: null, systematic mutation set PMID:22511765
- VHS1: null, systematic mutation set PMID:22511765
- VID28: null, systematic mutation set PMID:22511765
- VID30: null, homozygous diploid, systematic mutation set PMID:15509654
- VMA13: null, homozygous diploid, systematic mutation set PMID:15509654
- VMA16: null, systematic mutation set PMID:22511765
- VMA2: null, homozygous diploid, systematic mutation set PMID:15509654
- VMA4: null, homozygous diploid, systematic mutation set PMID:15509654
- VMA6: null, homozygous diploid, systematic mutation set PMID:15509654
- VMS1: null, systematic mutation set PMID:22511765
- VPS1: null, systematic mutation set PMID:22511765
- VPS15: null, systematic mutation set PMID:22511765
- VPS16: null, systematic mutation set PMID:22511765
- VPS20: null, homozygous diploid, systematic mutation set PMID:15509654
- VPS25: null, homozygous diploid, systematic mutation set PMID:15509654
- VPS27 (ESCRT-0 subunit protein VPS27): null, homozygous diploid, systematic mutation set PMID:15509654
- VPS3 (CORVET complex subunit VPS3): null, homozygous diploid, systematic mutation set PMID:15509654
- VPS33: null, homozygous diploid, systematic mutation set PMID:15509654
- VPS34 (phosphatidylinositol 3-kinase VPS34): null, systematic mutation set PMID:22511765
- VPS36: null, homozygous diploid, systematic mutation set PMID:15509654
- VPS4: null, homozygous diploid, systematic mutation set PMID:15509654
- VPS54: null, homozygous diploid, systematic mutation set PMID:15509654; null, systematic mutation set PMID:22511765
- VPS65: null, systematic mutation set PMID:22511765
- VRP1 (Vrp1p): null, systematic mutation set PMID:22511765
- WHI2: null, systematic mutation set PMID:22511765
- WSC3: null, systematic mutation set PMID:22511765
- YAL004W: null, systematic mutation set PMID:22511765
- YBL094C: null, systematic mutation set PMID:22511765
- YBL100C: null, homozygous diploid, systematic mutation set PMID:15509654
- YCL007C: null, homozygous diploid, systematic mutation set PMID:15509654
- YGR050C: null, systematic mutation set PMID:22511765
- YHL005C: null, systematic mutation set PMID:22511765
- YHR112C: null, systematic mutation set PMID:22511765
- YIA6: null, systematic mutation set PMID:22511765
- YIL028W: null, systematic mutation set PMID:22511765
- YIL092W: null, systematic mutation set PMID:22511765

Parent terms: is a resistance to chemicals: decreased
